Organism: Caenorhabditis elegans
Source: WormEnrichr library GO Biological Process AutoRIF Predicted zscore
Set type: genes predicted for the term from their co-expression with genes already linked to it

Genes (200):
abts-3, acy-1, aex-3, agr-1, ajm-1, alg-1, apa-2, apl-1, atgp-1, attf-4, B0198.3, bam-2, bug-1, C02B10.3, C11E4.6, C29H12.6, C35E7.4, ccb-1, cdh-1, cdh-9, ceh-6, cest-19, cfi-1, che-12, che-3,
cla-1, clip-1, cpna-5, ctbp-1, daf-19, daf-3, daf-5, ddr-1, ddr-2, dep-1, dgk-1, dip-2, dlg-1, dyc-1, dyn-1, dys-1, egl-10, egl-19, egl-2, egl-30, egl-8, ephx-1, exc-7, F10E7.9, F10G8.8,
F11D5.1, F25F8.1, F26F12.3, F28E10.1, F32B5.7, F33G12.6, F42C5.9, F43B10.1, F47G4.4, F54C8.6, F54E4.3, fln-2, fmi-1, fmil-1, frm-3, gbb-1, gfrl-1, gid-2, gogo-1, gpa-7, gpb-1, grdn-1, H10E21.5, H11E01.3, hda-4,
hif-1, hlb-1, hlh-30, inx-1, jac-1, jip-1, jmjd-3.1, jnk-1, jph-1, K05F1.6, K09F5.6, kin-29, klc-2, kpc-1, lad-2, ldb-1, let-526, lev-10, lgc-39, lin-14, lin-17, lin-59, lrch-1, madd-2, magi-1,
mapk-15, max-1, mig-10, mig-38, mig-39, miz-1, mpz-1, myrf-2, ncam-1, ncx-3, nep-21, nhr-1, nhr-3, nlr-1, nrx-1, olrn-1, pac-1, pitp-1, plc-1, plx-2, ptl-1, ptp-1, ptp-3, qui-1, rbf-1,
rgs-6, rhgf-1, rig-1, rig-3, rpm-1, rrc-1, rsf-1, sad-1, sax-3, scd-1, sem-4, set-19, shn-1, sipa-1, slo-1, sma-9, spc-1, spv-1, sup-12, sup-37, syd-1, syd-2, syd-9, syg-1, syg-2,
T13H5.1, T28D6.4, tag-278, tax-6, toca-1, tpa-1, ttx-1, ttyh-1, twk-2, unc-1, unc-10, unc-103, unc-104, unc-13, unc-14, unc-16, unc-18, unc-2, unc-33, unc-36, unc-41, unc-43, unc-44, unc-51, unc-53,
unc-6, unc-7, unc-70, unc-73, unc-79, unc-80, unc-83, unc-9, vab-3, W03G11.4, W06H8.6, wdfy-3, Y39G10AR.11, Y43F8C.3, Y54G2A.26, Y64G10A.7, Y67D8C.9, Y73F8A.5, Y97E10AR.1, zag-1, zfh-2, zfp-1, ZK265.7, ZK287.1, zoo-1

Gene set: axon development (GO:0061564)
